Relations of Homo sapiens STEAP4 in MSigDB transcription factor motif sets, through Pathway Commons

STEAP4 has its expression controlled by CEBPB; GFI1; HOXA9; MEIS1; PAX4; RORA; STAT5A; STAT5B.